Organism: Homo sapiens
Source: DisGeNET, all sources
Class: Disease or Syndrome

Score below 0.1, mostly text-mined (7):
BDNF, CLDN7, IGF1, MAL, CLDN1, ABCB6, SEMA6A

Disease: Chronic cerebrovascular accident
UMLS: C3536593
